mild pre-eclampsia
Homo sapiens, Harmonizome dataset DISEASES Text-mining Gene-Disease Association Evidence Scores

A pre-eclampsia characterized by the presence of hypertension without evidence of end-organ damage, in a woman who was normotensive before 20 weeks' gestation. (Human Disease Ontology, DOID_10590)

Set type: disease
Association: gene-disease associations from automated text-mining of biomedical literature
Measurement: association by text-mining

Genes (76):
LNPEP, FLT1, LEP, PGF, SLC5A7, SERPINC1, KIR3DL2, KISS1, THBD, GPX5, GPX4, GPX1, ALB, LGALS1, LGALS13, LPAR2, CHIT1, WRAP73, KLRC2, APEX1, IGFBP1, NOS3, RERE, RAMP1, VCAM1,
TPRG1L, CSH1, PAPPA, IL33R, CSH2, CDK11A, CALCRL, NAMPT, CRP, HLA-E, NPPA, ADAM12, AGTR1, IL16, LCN2, IGFBP3, INS, IL6, KLRC1, KCNAB2, MIR210, TNF, DLK1, SERPINE1, SULT2A1,
IL31RA, LIPC, IGF1, GOT2, NTN1, IFNGR1, F5, SOD2, MTHFR, PPBP, CD74, GPX3, FN1, CP, UTS2, PF4, CDA, FABP4, AQP1, F2, PLA2G1B, PTGIR, RBP4, NDUFS7, XRCC3,
GOT1
